Organism: Rattus norvegicus
Source: Gene Ontology annotations
Aspect: biological process
Evidence codes: IBA biological aspect of ancestor; IDA direct assay; IEA electronic annotation; IMP mutant phenotype; ISO sequence orthology; ISS sequence or structural similarity; TAS traceable author statement

Genes annotated directly (21):
- Acp5 (acid phosphatase 5, tartrate resistant): involved in, IDA PMID:19854170
- Ager (advanced glycosylation end product-specific receptor): involved in, IMP PMID:22301267
- Cfl1 (cofilin 1): involved in, IMP PMID:26169356
- Cldn7 (claudin 7): involved in, IDA PMID:19276185
- Dusp22 (dual specificity phosphatase 22): involved in, IEA
- Epha5 (EPH receptor A5): acts upstream of or within, IDA PMID:23242526
- Hspg2 (heparan sulfate proteoglycan 2): involved in, IDA PMID:11382923
- Kng1 (kininogen 1): involved in, IBA; IEA; ISO
- Kng2 (kininogen 2): involved in, IEA; IBA
- Kng2l1 (kininogen 2-like 1): involved in, IBA; IEA
- Mdk (midkine): involved in, ISS; IEA; ISO
- Mmp2 (matrix metallopeptidase 2): involved in, IDA PMID:14645107
- Pik3r1 (phosphoinositide-3-kinase regulatory subunit 1): acts upstream of or within, ISO | involved in, IEA
- Plxnb1 (plexin B1): involved in, IBA; IEA; ISO
- Plxnb2 (plexin B2): involved in, IBA
- Plxnb3 (plexin B3): involved in, ISS; IBA; IEA; ISO
- Plxnd1 (plexin D1): involved in, IBA
- Podxl (podocalyxin-like): involved in, IDA PMID:10982412
- St8sia4 (ST8 alpha-N-acetyl-neuraminide alpha-2,8-sialyltransferase 4): involved in, TAS PMID:9352097
- Tnc (tenascin C): involved in, IDA PMID:7519614
- Tnr (tenascin R): involved in, IDA PMID:9925948; IEA

Genes annotated directly: involved in, ISO (11):
- Acvrl1 (activin A receptor like type 1)
- Angpt1 (angiopoietin 1)
- Cdh13 (cadherin 13)
- Defb21 (defensin beta 21)
- Dscaml1
- Erbb3 (erb-b2 receptor tyrosine kinase 3)
- Lamb1 (laminin subunit beta 1)
- Mia3 (MIA SH3 domain ER export factor 3)
- Mir10a (microRNA 10a)
- Pde3b (phosphodiesterase 3B)
- Rnd1 (Rho family GTPase 1)

Genes annotated directly: involved in, IEA; ISO (7):
- Fbln1 (fibulin 1)
- Epha4 (Eph receptor A4)
- Ephb2 (Eph receptor B2)
- Dact2 (dishevelled-binding antagonist of beta-catenin 2)
- Dusp1 (dual specificity phosphatase 1)
- Sema4d (semaphorin 4D)
- Lpxn (leupaxin)

Genes annotated directly: involved in, ISS; ISO (7):
Hrg, Dscam, Sema5a, Rasa1, Ripor2, Adam10, Hrgl1

Genes annotated directly: acts upstream of or within, ISO (7):
Cbll1, Dab1, Jam2, Myo1f, Spaca7, Spn, Srcin1

Further genes annotated to more specific terms (279):
Abca12, Abl1, Abl2, Acer2, Actn4, Adam15, Adamts18, Adipoq, Adora2a, Adtrp, Ajap1, Akna, Akt1, Alox12, Angpt2, Anxa1, Ap1ar, Apoa1, Apod, Arg1, Arg2, Arhgap6, Ascl2, Ass1, Atp5f1b,
B4galnt2, Bcar1, Bcl6, Bmp2, Bmp4, Bmp6, Btla, Btn2a2, C1qtnf1, Capn2, Cask, Casp3, Cbfb, Cbl, Cblb, Ccl21, Ccl25, Ccl28, Ccm2l, Cd24, Cd274, Cd276, Cd300a, Cd44, Cd69,
Cd74, Cd9, Cdh1, Cdkn2a, Cdsn, Ceacam1, Cebpb, Clasp2, Clec4g, Col1a1, Coro1c, Coro2b, Crtam, Csk, Ctla4, Ctsg, Cul5, Cxcl12, Cyp1b1, Dapl1, Dlc1, Dlg1, Dlg5, Dmtn, Dtx1,
Dusp3, Efna1, Efna5, Enpp2, Epb41l5, Epcam, Epha2, Erbb2, Fam107a, Fgl1, Fgl2, Foxj1, Foxp3, Fyn, Fzd4, Fzd7, Gbp1, Gcnt2, Gdpd2, Gimap5, Gli3, Glmn, Gnrh1, Gpnmb, Gtpbp4,
Havcr2, Hfe, Hlx, Hmgb1, Hoxa7, Hspb1, Ido1, Ifnb1, Ifnl1, Ihh, Il10, Il1rn, Il2, Il20rb, Il2ra, Il4, Il4i1, Il4r, Ildr2, Irf1, Itch, Itgb1bp1, Jag1, Jak2, Jak3,
Jam3, Kank1, Klf4, Lag3, Laptm5, Lax1, Lgals1, Lgals3, Lgals5, Lgals9, Lilrb4, Loxl3, Lrp1, Lrrc32, Mad1l1, Mad2l2, Map2k1, Map2k5, Mapk7, Marchf7, Meltf, Men1, Mir125a, Mir141, Mir146a,
Mir181c, Mir183, Mir192, Mir21, Mir221, Mir222, Mir27a, Mir30b, Mir31, Mir503, Mir503-2, Mir92a1, Mir92a2, Mirlet7g, Mmp12, Mmp14, Muc1, Muc4, Myadm, Myoc, Ndfip1, Nexmif, Nf1, Nf2, Nfkbid,
Notch1, Notch4, Nrarp, Pag1, Pawr, Pdcd1, Pdcd1lg2, Pde5a, Peli1, Pf4, Phldb2, Pla2g2a, Pla2g2d, Pla2g2f, Pla2g5, Plet1, Plg, Postn, Ppara, Ppm1f, Prdx2, Prkar1a, Prkcd, Prkg1, Prnp,
Pten, Ptk2, Ptpn1, Ptpn11, Ptpn2, Ptpn22, Ptpn6, Ptprc, Ptprz1, Rab40c, Rag2, Rc3h1, Rc3h2, Rcc2, Rgcc, Rhoa, Rnf7, RT1-A2, RT1-Ba, RT1-Bb, RT1-Db1, RT1-M3-1, Runx1, Runx3, Scgb1a1,
Scrib, Sdc4, Sell, Sema3e, Sema6a, Serpine1, Serpine2, Sftpd, Sh2b3, Shh, Skint2, Slc4a2, Smad7, Snai2, Socs1, Socs5, Socs6, Specc1l, Spi1, Spint2, Spock1, Spry4, Src, Stat5a, Swap70,
Tacstd2, Tarm1, Tbx21, Tgfb1, Thbs1, Tigit, Tmem131l, Tmx1, Tnfaip8l2, Tnfrsf14, Tnfrsf21, Tnfsf18, Tnfsf4, Trpv4, Twsg1, Ubash3b, Ufl1, Vegfa, Vsig4, Vsir, Vtcn1, Wnk1, Wnt1, Xcl1, Zbtb7b,
Zc3h12a, Zc3h12d, Zc3h8, Zfp703

GO term: negative regulation of cell adhesion
Any process that stops, prevents, or reduces the frequency, rate or extent of cell adhesion.
Identifier: GO:0007162
Synonyms: down regulation of cell adhesion; down-regulation of cell adhesion; downregulation of cell adhesion
Parent terms: is a regulation of cell adhesion; is a negative regulation of cellular process
Regulates: negatively regulates cell adhesion
Child terms with annotated genes: negative regulation of cell adhesion involved in substrate-bound cell migration (4); negative regulation of cell-substrate adhesion (73); negative regulation of cell-cell adhesion (219); negative regulation of cell adhesion mediated by integrin (15); negative regulation of cell adhesion involved in sprouting angiogenesis (1)
